Organism: Homo sapiens
Source: DSigDB
Evidence: approved drug, ChEMBL activity

Targets (18):
- CYP2C19 (cytochrome P450 family 2 subfamily C member 19): Potency 10000.0 nM
- KDM4A (lysine demethylase 4A): Potency 39810.7 nM
- HIF1A (hypoxia inducible factor 1 subunit alpha): Potency 5011.9 nM; Potency 2511.9 nM
- ATXN2 (ataxin 2): Potency 31622.8 nM
- KCNH2 (potassium voltage-gated channel subfamily H member 2): Potency 56.2 nM
- NPSR1 (neuropeptide S receptor 1): Potency 6309.6 nM; Potency 12589.3 nM
- MTOR (mechanistic target of rapamycin kinase): Potency 16481.6 nM
- MPHOSPH8 (M-phase phosphoprotein 8): Potency 22387.2 nM
- CYP3A4 (cytochrome P450 family 3 subfamily A member 4): Potency 3162.3 nM; Potency 5011.9 nM
- IDH1 (isocitrate dehydrogenase (NADP(+)) 1): Potency 16360.1 nM
- CYP2D6 (cytochrome P450 family 2 subfamily D member 6 (gene/pseudogene)): Potency 3162.3 nM; Potency 10000.0 nM; AC50 3162.28 nM
- MAPK1 (mitogen-activated protein kinase 1): Potency 25118.9 nM
- RXRA (retinoid X receptor alpha): Potency 17782.8 nM
- TP53 (tumor protein p53): Potency 15848.9 nM; Potency 25118.9 nM
- THPO (thrombopoietin): Potency 10000.0 nM
- XBP1 (X-box binding protein 1): IC50 10000.0 nM
- ATAD5 (ATPase family AAA domain containing 5): Potency 11577.4 nM
- CBX1 (chromobox 1): Potency 35481.3 nM

Compound: pimozide
